Organism: Homo sapiens
Source: Alliance of Genome Resources disease annotations
Evidence codes: IAGP association of genotype and phenotype

Associated genes (1):
- STAG2 (STAG2 cohesin complex component): implicated, IAGP

Disease: Mullegama-Klein-Martinez syndrome
A syndromic X-linked intellectual disability characterized by global developmental delay with impaired intellectual development and poor speech and commonly associated with ear abnormalities, hearing loss, and dysmorphic facial features that has material basis in heterozygous or hemizygous mutation in the STAG2 gene on chromosome Xq25.
Identifier: DOID:0111845
Synonyms: MKMS; NEDXCF; X-linked neurodevelopmental disorder with craniofacial abnormalities
Parent terms: is a syndromic X-linked intellectual disability; is a X-linked recessive disease; is a Craniofacial Abnormalities
